Organism: Danio rerio
Source: FishEnrichr library GO Biological Process GeneRIF Predicted zscore
Set type: genes predicted for the term from their co-expression with genes already linked to it

Genes (68):
ly86, camk1da, popdc2, mical2a, cebp1, hspb7, mboat4, tgfb2, gcgrb, mmp25b, tnnt2a, slc7a3a, dio1, lhcgr, kcnh6a, gdnfa, tpm4a, nppa, myd88, cybb, mpx, arrb2b, ccm2, galr1a, popdc1,
ptpn6, scinlb, ghrb, arl6ip1, chd5, cxcl11.8, elovl5, avpr1aa, ptger4a, cap1, ldb2a, cldn15lb, ostn, selp, cebpa, pth4, tlr5a, pdx1, tfpi2, inpp5d, fli1rs, zbtb4, spi1b, cxcr4b, avpr1ab,
rnf207b, sigirr, bmp10, leg1.1, wasb, nkx2-5, apol1, gnrh3, mul2, ponzr1, aicda, hlx1, ifng1r, erg, tbx20, tnfrsf1a, esr1, actn2b

Set: norepinephrine biosynthetic process (GO:0042421)
